Organism: Saccharomyces cerevisiae S288C
Source: Gene Ontology annotations
Aspect: molecular function
Evidence codes: IBA biological aspect of ancestor; IDA direct assay; IEA electronic annotation

Genes annotated directly (3):
- POP4 (RNase P/RNase MRP complex subunit): enables, IEA; IBA
- POP5 (RNA-binding protein POP5): enables, IEA
- NAB2 (mRNA-binding protein NAB2): enables, IDA PMID:26220998

GO term: ribonuclease P RNA binding
Binding to RNA subunit of ribonuclease P.
Identifier: GO:0033204
Synonyms: RNase P RNA binding
Parent terms: is a RNA binding
